Human Immunodeficiency Virus Infection
Homo sapiens, miEAA, HMDD precursor

microRNAs (40):
hsa-let-7c, hsa-let-7i, hsa-mir-101-1, hsa-mir-101-2, hsa-mir-106b, hsa-mir-122, hsa-mir-1236, hsa-mir-125b-1, hsa-mir-125b-2, hsa-mir-126, hsa-mir-1290, hsa-mir-132, hsa-mir-146a, hsa-mir-146b, hsa-mir-150, hsa-mir-155, hsa-mir-17, hsa-mir-181a-2, hsa-mir-182, hsa-mir-183, hsa-mir-196b, hsa-mir-20a, hsa-mir-21, hsa-mir-210, hsa-mir-217,
hsa-mir-221, hsa-mir-222, hsa-mir-223, hsa-mir-27a, hsa-mir-28, hsa-mir-29a, hsa-mir-3162, hsa-mir-331, hsa-mir-34a, hsa-mir-34c, hsa-mir-382, hsa-mir-500a, hsa-mir-9-1, hsa-mir-9-2, hsa-mir-93
